Organism: Homo sapiens
Source: Harmonizome dataset GO Biological Process Annotations
Set type: biological process
Association: gene-biological process associations from curated gene annotations
Measurement: association by literature curation

Genes (7):
- BMP6 (bone morphogenetic protein 6)
- C1QTNF1 (C1q and TNF related 1)
- CRH (corticotropin releasing hormone)
- GAL (galanin and GMAP prepropeptide)
- GALR1 (galanin receptor 1)
- GHRL (ghrelin and obestatin prepropeptide)
- TAC1 (tachykinin precursor 1)

Set: positive regulation of corticosteroid hormone secretion
Any process that activates or increases the frequency, rate or extent of corticosteroid hormone secretion. (Gene Ontology, GO_2000848)
Link: http://amigo.geneontology.org/amigo/term/GO:2000848
